Gene set: H3K4me1_CH12.LX_mm9_2 (part 3 of 3)
Species: Mus musculus (genes given as human orthologs)
Database: Harmonizome dataset ENCODE Histone Modification Site Profiles
Set type: histone modification site profile
Association: gene-histone modification site profile associations by modification of histone near gene in cell line
Measurement: histone DNA-binding by ChIP-seq

Genes, continued:
RAB10 RAB11FIP1 RAB11FIP2 RAB11FIP3 RAB11FIP4 RAB11FIP5 RAB12 RAB14 RAB17 RAB19 RAB1A RAB1B RAB20 RAB22A RAB23 RAB26 RAB27A RAB27B RAB28 RAB29 RAB2A RAB2B RAB30 RAB33B RAB36
RAB37 RAB39A RAB3A RAB3B RAB3D RAB3GAP1 RAB3GAP2 RAB3IL1 RAB3IP RAB40B RAB40C RAB43 RAB44 RAB4A RAB4B RAB5A RAB5C RAB6A RAB7B RABAC1 RABEP1 RABEPK RABGEF1 RABGGTA RABIF
RABL6 RACGAP1 RAD17 RAD18 RAD21 RAD23B RAD50 RAD51 RAD51B RAD51C RAD51D RAD52 RAD54B RAD54L RAD54L2 RAD9B RAET1E RAF1 RAI14 RALA RALB RALBP1 RALGAPA2 RALGAPB RALGDS
RALGPS1 RALY RAMAC RAMP2 RAMP3 RAN RANBP10 RANBP2 RANBP3 RANBP3L RANBP9 RAP1B RAP1GDS1 RAP2A RAPGEF1 RAPGEFL1 RAPH1 RARG RARS1 RASA2 RASA3 RASAL1 RASAL2 RASAL3 RASGEF1A
RASGEF1B RASGRF2 RASGRP2 RASGRP3 RASGRP4 RASL11B RASL12 RASSF1 RASSF2 RASSF3 RASSF5 RASSF6 RAVER1 RB1 RB1CC1 RBAK RBBP5 RBCK1 RBFA RBFOX2 RBKS RBL1 RBL2 RBM12B RBM17
RBM19 RBM22 RBM26 RBM28 RBM33 RBM39 RBM41 RBM42 RBM43 RBM45 RBM47 RBM48 RBM5 RBM6 RBM7 RBM8A RBMS1 RBP3 RBPJL RBPMS RBSN RBX1 RC3H2 RCAN3 RCBTB1
RCBTB2 RCC1L RCCD1 RCE1 RCHY1 RCL1 RCN1 RCN3 RCOR2 RCOR3 RDH10 RDH11 RDH12 RDH13 RDH14 RDH5 RDM1 RDX RECK RECQL4 REEP2 REEP4 REEP5 REEP6 RELA
RELB RELL1 RELL2 RELT REM1 REM2 RENBP REPIN1 RER1 RERE RESF1 REST RETN RETREG1 RETREG2 RETSAT REX1BD REXO1 REXO2 REXO4 RFC1 RFC3 RFC5 RFK RFLNB
RFNG RFT1 RFX2 RFX3 RFX7 RFX8 RFXAP RGCC RGL2 RGMB RGS1 RGS10 RGS11 RGS12 RGS14 RGS18 RGS3 RGS9 RGS9BP RHBDD2 RHBDF2 RHBDL1 RHBDL3 RHBG RHEB
RHEBL1 RHOB RHOBTB2 RHOD RHOT1 RHOT2 RHOV RHPN1 RHPN2 RILPL1 RIMBP3 RIMKLA RIMOC1 RIN1 RIN2 RIN3 RING1 RINT1 RIOK1 RIOK2 RIOK3 RIOX1 RIPK1 RIPOR1 RIPOR2
RIPOR3 RIT1 RITA1 RLBP1 RMC1 RMDN1 RMDN2 RMDN3 RMI1 RMI2 RMND5A RMRP RNASE1 RNASE11 RNASE12 RNASE13 RNASE6 RNASEH1 RNASEH2A RNASEH2B RNASEH2C RNASEK RNASEL RNASET2 RND1
RND3 RNF10 RNF111 RNF113A RNF122 RNF126 RNF13 RNF135 RNF138 RNF139 RNF14 RNF141 RNF144A RNF146 RNF149 RNF151 RNF168 RNF169 RNF180 RNF181 RNF182 RNF183 RNF19A RNF20 RNF207
RNF208 RNF215 RNF222 RNF223 RNF25 RNF31 RNF32 RNF34 RNF38 RNF4 RNF40 RNF43 RNF44 RNF5 RNF6 RNF7 RNF8 RNFT1 RNFT2 RNGTT RNH1 RNLS RNPEP RNPEPL1 RNU11
RO60 ROBO3 ROGDI ROM1 ROMO1 ROPN1L RORB ROS1 RP1L1 RP2 RP9 RPA2 RPA3 RPAIN RPAP1 RPAP2 RPAP3 RPE RPF1 RPF2 RPGRIP1L RPH3A RPIA RPL10 RPL10A
RPL12 RPL13 RPL13A RPL14 RPL15 RPL18 RPL18A RPL21 RPL22 RPL22L1 RPL23 RPL23A RPL26 RPL31 RPL32 RPL34 RPL35 RPL35A RPL36 RPL37 RPL38 RPL39 RPL39L RPL41 RPL6
RPL7L1 RPL8 RPL9 RPLP2 RPN1 RPN2 RPP14 RPP21 RPP25L RPP30 RPP40 RPPH1 RPS10 RPS11 RPS12 RPS14 RPS15 RPS16 RPS17 RPS19 RPS19BP1 RPS20 RPS21 RPS24 RPS26
RPS27 RPS27L RPS29 RPS3 RPS5 RPS6 RPS6KA1 RPS6KA4 RPS6KA5 RPS6KB1 RPS6KC1 RPS6KL1 RPS7 RPS8 RPS9 RPSA RPUSD1 RPUSD2 RPUSD3 RPUSD4 RRAGA RRAGD RRAS RRAS2 RRBP1
RREB1 RRM1 RRN3 RRP1 RRP12 RRP15 RRP1B RRP36 RRP9 RSAD1 RSAD2 RSF1 RSPH14 RSPH3 RSPRY1 RSU1 RTCA RTEL1 RTF1 RTKN RTKN2 RTN1 RTN2 RTN4 RTN4R
RTN4RL1 RTP2 RTP4 RTRAF RTTN RUFY2 RUFY3 RUFY4 RUNDC1 RUNDC3A RUNX1 RUNX3 RUSF1 RUVBL1 RWDD1 RWDD2A RWDD2B RWDD3 RWDD4 RYBP RYK RYR1 RYR3 S100A1 S100A11
S100A13 S100A14 S100A4 S100A5 S100A6 S100A7A S1PR1 S1PR2 S1PR4 SAA1 SAA2 SAAL1 SAC3D1 SACK1A SACK1D SACK1E SACS SAE1 SAG SALL2 SALL4 SAMD10 SAMD14 SAMD4A SAMD8
SAMM50 SAMTOR SANBR SAP130 SAP18 SAP25 SAP30 SAP30L SAR1A SARAF SARM1 SARNP SARS1 SARS2 SART1 SASH3 SATB2 SAV1 SAXO4 SAXO6 SAYSD1 SBF1 SBF2 SBK2 SBK3
SBNO1 SBNO2 SC5D SCAF11 SCAF4 SCAMP3 SCAMP4 SCAMP5 SCAP SCAPER SCARA5 SCARB1 SCARB2 SCARF2 SCARNA17 SCARNA2 SCCPDH SCD5 SCEL SCFD1 SCFD2 SCG5 SCGB1C1 SCGB3A1 SCIMP
SCLT1 SCLY SCMH1 SCML4 SCN11A SCN2A SCN2B SCN4B SCN5A SCNM1 SCO2 SCOC SCP2 SCPEP1 SCRIB SCRN1 SCRN3 SCRT2 SCT SCUBE2 SCUBE3 SCYL1 SCYL2 SDAD1 SDC1
SDC3 SDC4 SDCBP SDCBP2 SDE2 SDF2L1 SDHAF1 SDHAF4 SDHB SDHC SDR39U1 SEC11A SEC11C SEC13 SEC14L2 SEC14L3 SEC14L5 SEC16B SEC22A SEC22C SEC23B SEC23IP SEC24D SEC61A1 SEC61G
SEC63 SECISBP2L SELENOH SELENOI SELENOK SELENOM SELENOO SELENOP SELENOS SELENOT SELENOW SELPLG SEMA3F SEMA3G SEMA4C SEMA4F SEMA5A SEMA6C SENP1 SENP7 SENP8 SEPHS1 SEPSECS SEPTIN1 SEPTIN10
SEPTIN12 SEPTIN3 SEPTIN6 SEPTIN8 SERAC1 SERF1A SERINC3 SERINC4 SERINC5 SERPINA3 SERPINA9 SERPINB1 SERPINB6 SERPINB8 SERPINB9 SERPINC1 SERPIND1 SERPINE1 SERPINE3 SERPINF1 SERPINF2 SERPINH1 SERPINI1 SERTAD1 SERTAD2
SERTAD3 SERTAD4 SESN3 SET SETBP1 SETD4 SETD7 SETMAR SETX SF3A1 SF3A3 SF3B1 SF3B2 SF3B5 SF3B6 SFMBT1 SFR1 SFRP2 SFSWAP SFT2D1 SFT2D2 SFT2D3 SFTPD SFXN2 SFXN3
SFXN4 SFXN5 SGCA SGCB SGCD SGK3 SGO1 SGPP1 SGSH SGSM2 SGSM3 SGTB SH2B1 SH2B3 SH2D1A SH2D1B SH2D4A SH2D4B SH2D5 SH3BGR SH3BGRL3 SH3GL1 SH3GLB1 SH3KBP1 SH3PXD2B
SH3YL1 SHANK1 SHC1 SHC4 SHCBP1L SHF SHFL SHISA5 SHISA7 SHISAL2B SHKBP1 SHLD1 SHMT1 SHMT2 SHOX2 SHPK SHQ1 SHTN1 SIAE SIAH1 SIDT1 SIDT2 SIGLEC15 SIGLEC5 SIGMAR1
SIK2 SIKE1 SIL1 SIN3A SIN3B SINHCAF SIPA1 SIPA1L1 SIPA1L3 SIRAL1 SIRAL2 SIRT1 SIRT3 SIRT4 SIRT6 SIVA1 SIX4 SIX5 SKA1 SKAP2 SKI SKIC2 SKIC3 SKIC8 SKIDA1
SKP1 SKP2 SLA2 SLAIN1 SLAIN2 SLAMF1 SLC11A2 SLC12A3 SLC12A4 SLC12A7 SLC12A8 SLC12A9 SLC13A1 SLC13A2 SLC13A5 SLC14A1 SLC15A4 SLC16A10 SLC16A13 SLC16A14 SLC16A5 SLC17A2 SLC17A7 SLC17A9 SLC18A1
SLC19A2 SLC1A2 SLC1A4 SLC1A5 SLC1A7 SLC20A1 SLC20A2 SLC22A1 SLC22A15 SLC22A16 SLC22A20P SLC22A23 SLC22A4 SLC22A5 SLC22A8 SLC23A1 SLC23A2 SLC24A4 SLC25A10 SLC25A11 SLC25A12 SLC25A15 SLC25A16 SLC25A18 SLC25A20
SLC25A22 SLC25A23 SLC25A26 SLC25A29 SLC25A3 SLC25A30 SLC25A33 SLC25A34 SLC25A36 SLC25A39 SLC25A4 SLC25A43 SLC25A44 SLC25A45 SLC25A46 SLC25A51 SLC25A53 SLC26A1 SLC26A11 SLC26A5 SLC26A6 SLC27A1 SLC27A2 SLC27A3 SLC27A4
SLC28A1 SLC28A2 SLC29A2 SLC29A3 SLC2A3 SLC2A4 SLC2A7 SLC2A8 SLC2A9 SLC30A1 SLC30A3 SLC30A4 SLC30A5 SLC30A6 SLC30A9 SLC31A2 SLC33A2 SLC34A1 SLC34A3 SLC35A1 SLC35A2 SLC35A3 SLC35B1 SLC35B3 SLC35B4
SLC35C1 SLC35D1 SLC35D2 SLC35D3 SLC35D4 SLC35E3 SLC35F5 SLC35G1 SLC35H1 SLC36A1 SLC36A4 SLC37A1 SLC37A2 SLC38A1 SLC38A10 SLC38A2 SLC38A3 SLC38A6 SLC38A7 SLC38A8 SLC38A9 SLC39A1 SLC39A13 SLC39A14 SLC39A8
SLC41A2 SLC41A3 SLC43A1 SLC43A2 SLC44A1 SLC44A2 SLC44A4 SLC45A1 SLC45A3 SLC46A1 SLC47A1 SLC49A4 SLC4A11 SLC4A1AP SLC4A3 SLC4A4 SLC4A7 SLC4A8 SLC50A1 SLC51A SLC51B SLC52A3 SLC5A10 SLC5A3 SLC5A6
SLC5A9 SLC61A1 SLC66A1 SLC66A2 SLC67A1 SLC68A1 SLC6A3 SLC6A5 SLC6A9 SLC71A1 SLC71A2 SLC75A1 SLC7A10 SLC7A3 SLC7A6OS SLC7A8 SLC7A9 SLC8A2 SLC9A1 SLC9A5 SLC9A6 SLC9A7 SLC9B2 SLC9D1 SLCO2A1
SLCO2B1 SLCO4A1 SLCO5A1 SLF1 SLF2 SLFN12 SLFN12L SLFN13 SLFN5 SLK SLMAP SLPI SLTM SLU7 SLURP1 SLX1B SLX4 SMAD2 SMAD3 SMAD5 SMAD6 SMAD9 SMAGP SMAP1 SMAP2
SMARCA2 SMARCA4 SMARCA5 SMARCAD1 SMARCAL1 SMARCB1 SMARCC1 SMARCC2 SMARCD1 SMARCE1 SMC2 SMC3 SMCO3 SMDT1 SMG1 SMG8 SMG9 SMIM1 SMIM11 SMIM12 SMIM13 SMIM18 SMIM19 SMIM20 SMIM24
SMIM3 SMIM7 SMIM9 SMN1 SMOX SMPD1 SMPD2 SMPD3 SMPD4 SMPDL3A SMPDL3B SMS SMTNL2 SMU1 SMURF2 SMYD1 SMYD2 SMYD3 SMYD5 SNAI1 SNAI2 SNAI3 SNAP23 SNAP47 SNAPC1
SNAPC2 SNAPC3 SNAPC4 SNAPC5 SNAPIN SND1 SNF8 SNHG3 SNHG4 SNHG5 SNHG7 SNORA16A SNORA17A SNORA17B SNORA20 SNORA21 SNORA28 SNORA2B SNORA31 SNORA41 SNORA44 SNORA47 SNORA52 SNORA5C SNORA61
SNORA62 SNORA64 SNORA65 SNORA68 SNORA69 SNORA70 SNORA74A SNORA75 SNORA81 SNORD104 SNORD11 SNORD111 SNORD12 SNORD15A SNORD15B SNORD19 SNORD22 SNORD32A SNORD33 SNORD34 SNORD35A SNORD37 SNORD42A SNORD42B SNORD47
SNORD49A SNORD49B SNORD52 SNORD53 SNORD55 SNORD57 SNORD68 SNORD69 SNORD7 SNORD70 SNORD73A SNORD88A SNORD91A SNORD99 SNRNP200 SNRNP25 SNRNP27 SNRNP40 SNRNP48 SNRPA1 SNRPB2 SNRPC SNRPE SNRPF SNTB2
SNU13 SNUPN SNW1 SNX12 SNX14 SNX15 SNX18 SNX21 SNX24 SNX27 SNX29 SNX3 SNX32 SNX6 SNX8 SNX9 SOAT1 SOAT2 SOCS2 SOCS5 SOCS7 SOD1 SOD2 SORCS2 SORD
SOS1 SOS2 SOST SOSTDC1 SOWAHC SOX15 SOX6 SP1 SP4 SPA17 SPACA6 SPACA9 SPAG1 SPAG4 SPAG5 SPAG6 SPAG7 SPAG9 SPARC SPAST SPATA1 SPATA13 SPATA17 SPATA20 SPATA24
SPATA25 SPATA2L SPATA33 SPATA6 SPATA7 SPATC1 SPATS1 SPC24 SPCS1 SPCS2 SPCS3 SPDL1 SPDYA SPECC1 SPECC1L SPEF1 SPEF2 SPEG SPEM1 SPG11 SPG21 SPG7 SPHK1 SPHK2 SPIC
SPICE1 SPIDR SPIN1 SPINDOC SPINK5 SPIRE1 SPIRE2 SPMAP1 SPMAP2 SPMIP4 SPMIP7 SPMIP9 SPNS1 SPNS2 SPNS3 SPOP SPOUT1 SPP1 SPPL2A SPPL2B SPPL2C SPPL3 SPR SPRED3 SPRING1
SPRTN SPRY4 SPRYD3 SPRYD4 SPRYD7 SPSB1 SPSB2 SPSB4 SPTA1 SPTAN1 SPTB SPTLC2 SPTSSA SPTY2D1 SPZ1 SRA1 SRBD1 SRC SRCIN1 SRD5A1 SRD5A3 SRF SRGAP1 SRGAP3 SRGN
SRM SRMS SRP14 SRP19 SRP54 SRP68 SRP72 SRP9 SRPK1 SRPK2 SRPK3 SRPRA SRPRB SRRD SRRM1 SRRM2 SRSF10 SRSF6 SRSF7 SRSF9 SS18 SS18L2 SSBP1 SSBP2 SSC4D
SSC5D SSH1 SSMEM1 SSNA1 SSPN SSPOP SSR1 SSR2 SSTR3 SSTR4 SSU72 SSUH2 SSX2IP ST14 ST18 ST3GAL2 ST3GAL3 ST3GAL4 ST3GAL5 ST3GAL6 ST6GAL1 ST6GALNAC1 ST6GALNAC3 ST6GALNAC4 ST6GALNAC6
ST7L ST8SIA1 ST8SIA2 ST8SIA4 ST8SIA5 ST8SIA6 STAM STAM2 STAMBP STAMBPL1 STAP2 STARD10 STARD3 STARD3NL STARD4 STARD7 STAT1 STAT2 STAT3 STAT5A STAT6 STAU1 STAU2 STBD1 STC1
STEAP3 STIL STIM1 STIM2 STING1 STIP1 STK24 STK25 STK3 STK32A STK32C STK33 STK35 STK36 STK38 STK4 STMN1 STMND1 STN1 STOM STOML1 STOML2 STOX1 STPG1 STRA6
STRAP STRBP STRIP1 STRIP2 STRN STRN4 STUB1 STUM STX11 STX12 STX17 STX18 STX1A STX2 STX3 STX4 STX5 STX6 STX7 STX8 STXBP1 STXBP2 STXBP4 STXBP5 STXBP5L
SUB1 SUCLA2 SUCLG2 SUCNR1 SUDS3 SUGCT SUGP2 SUGT1 SUMF1 SUMF2 SUMO2 SUMO3 SUN1 SUPT16H SUPT7L SUPV3L1 SUSD2 SUSD6 SUV39H2 SV2A SVBP SWAP70 SWSAP1 SWT1 SYCE1L
SYDE2 SYF2 SYN3 SYNCRIP SYNE2 SYNGR1 SYNGR4 SYNJ1 SYNJ2 SYNJ2BP SYNPO2 SYNRG SYPL1 SYS1 SYT11 SYT17 SYT4 SYT5 SYT7 SYTL3 SZT2 TAAR3P TAAR8 TAB1 TAC4
TACC1 TACC2 TACO1 TADA1 TADA2A TADA2B TADA3 TAF1 TAF10 TAF11 TAF1B TAF1C TAF1D TAF2 TAF3 TAF4B TAF5 TAF6 TAF6L TAF7 TAF8 TAFAZZIN TAGLN TAGLN2 TALDO1
TAMALIN TANC2 TANGO2 TANGO6 TAOK1 TAOK3 TAPBP TARBP1 TARDBP TARS1 TARS3 TAS1R1 TAS2R38 TAS2R60 TASL TASP1 TATDN3 TAX1BP1 TAX1BP3 TBC1D10A TBC1D12 TBC1D13 TBC1D15 TBC1D16 TBC1D19
TBC1D2 TBC1D20 TBC1D22A TBC1D22B TBC1D23 TBC1D25 TBC1D2B TBC1D5 TBC1D7 TBC1D8 TBC1D9B TBCB TBCD TBCE TBCEL TBK1 TBL2 TBP TBPL1 TBX19 TBX6 TBXA2R TBXAS1 TCAIM TCAM1P
TCEA1 TCEA2 TCEA3 TCERG1L TCF20 TCF25 TCF4 TCHP TCIRG1 TCN2 TCOF1 TCP11 TCP11L1 TCP11L2 TCTN1 TCTN3 TDG TDRD12 TEAD3 TEC TECPR1 TECPR2 TECR TEDC1 TEDC2
TEDDM1 TEKT3 TEKT5 TELO2 TENT5A TENT5B TEP1 TERB2 TERF2 TERT TESC TESK1 TESK2 TESMIN TET1 TEX10 TEX14 TEX19 TEX2 TEX22 TEX261 TEX264 TEX29 TEX35 TEX36
TEX44 TEX56P TF TFAM TFAP4 TFB1M TFCP2 TFCP2L1 TFDP2 TFEC TFF1 TFG TFIP11 TFPT TFR2 TFRC TGDS TGFBR1 TGFBRAP1 TGIF2 TGM2 TGOLN2 THADA THAP3 THAP6
THAP7 THBD THBS1 THBS2 THBS3 THEM4 THEM6 THG1L THOC1 THOC3 THOC5 THOP1 THRA THRAP3 THRB THSD1 THSD7B THTPA THUMPD1 THUMPD2 TIAL1 TIAM1 TIAM2 TICAM2 TICRR
TIFA TIGAR TIGD3 TIGD4 TIMCC TIMELESS TIMM10 TIMM10B TIMM13 TIMM17A TIMM17B TIMM21 TIMM22 TIMM44 TIMM50 TIMP2 TINAG TINAGL1 TIPE2 TIPE3 TIPIN TIPRL TJAP1 TJP2 TK2
TKT TLCD1 TLCD2 TLCD3A TLE2 TLE4 TLE5 TLE6 TLK1 TLK2 TLL2 TLN1 TLNRD1 TLR1 TLR3 TLR4 TLR5 TLR6 TLX1 TM2D1 TM2D2 TM2D3 TM7SF3 TM9SF3 TM9SF4
TMA7 TMC2 TMC3 TMC4 TMCC1 TMCO1 TMCO4 TMCO6 TMED1 TMED10 TMED2 TMED3 TMED4 TMED5 TMED6 TMED8 TMED9 TMEFF1 TMEM100 TMEM101 TMEM106A TMEM106C TMEM107 TMEM109 TMEM115
TMEM120A TMEM120B TMEM126B TMEM128 TMEM131L TMEM139 TMEM140 TMEM141 TMEM143 TMEM144 TMEM14A TMEM14C TMEM150B TMEM158 TMEM160 TMEM161B TMEM163 TMEM164 TMEM165 TMEM167A TMEM167B TMEM169 TMEM17 TMEM170A TMEM171
TMEM175 TMEM177 TMEM178B TMEM179B TMEM18 TMEM183A TMEM184A TMEM184B TMEM184C TMEM185A TMEM185B TMEM191C TMEM192 TMEM198 TMEM198B TMEM201 TMEM209 TMEM214 TMEM216 TMEM217 TMEM218 TMEM219 TMEM220 TMEM221 TMEM222
TMEM223 TMEM229B TMEM231 TMEM237 TMEM238 TMEM240 TMEM242 TMEM243 TMEM245 TMEM248 TMEM25 TMEM250 TMEM253 TMEM256 TMEM258 TMEM26 TMEM260 TMEM263 TMEM266 TMEM267 TMEM268 TMEM273 TMEM278 TMEM33 TMEM35B
TMEM37 TMEM38A TMEM38B TMEM39A TMEM39B TMEM40 TMEM41A TMEM41B TMEM42 TMEM44 TMEM45A TMEM50A TMEM52 TMEM62 TMEM63A TMEM63B TMEM63C TMEM65 TMEM67 TMEM71 TMEM74 TMEM79 TMEM80 TMEM87B TMEM88
TMEM8B TMEM94 TMEM95 TMEM97 TMEM98 TMEM9B TMPPE TMPRSS4 TMPRSS7 TMPRSS9 TMT1B TMTC4 TMUB1 TMUB2 TMX1 TMX2 TMX3 TMX4 TNFAIP2 TNFAIP3 TNFAIP6 TNFAIP8 TNFRSF10B TNFRSF11A TNFRSF11B
TNFRSF12A TNFRSF14 TNFRSF17 TNFRSF18 TNFRSF19 TNFRSF25 TNFRSF4 TNFRSF9 TNFSF10 TNFSF11 TNFSF13 TNFSF13B TNFSF14 TNFSF18 TNFSF4 TNIP2 TNIP3 TNKS TNKS2 TNN TNNC1 TNNI1 TNNI2 TNNI3K TNNT1
TNP2 TNPO1 TNRC18 TNRC6A TNRC6B TNRC6C TNS1 TNS4 TOE1 TOGARAM2 TOLLIP TOM1 TOM1L2 TOMM20 TOMM22 TOMM34 TOMM40L TOMM5 TOMM6 TOMM7 TOMM70 TOP1 TOP1MT TOP2B TOPAZ1
TOPBP1 TOPORS TOR1B TOR2A TOR3A TOR4A TOX4 TP53BP1 TP53BP2 TP53I13 TP53INP1 TP53INP2 TP53RK TP53TG5 TPCN1 TPCN2 TPD52L2 TPD52L3 TPGS2 TPH1 TPI1 TPK1 TPM2 TPM3 TPM4
TPMT TPP1 TPPP TPRA1 TPRG1L TPRKB TPRN TPST1 TRA2B TRABD TRADD TRAF1 TRAF3IP2 TRAF3IP3 TRAF5 TRAF6 TRAFD1 TRAIP TRAK1 TRAM2 TRAPPC10 TRAPPC11 TRAPPC12 TRAPPC14 TRAPPC2
TRAPPC2L TRAPPC5 TRAPPC8 TRAPPC9 TRARG1 TRDMT1 TREM1 TREM2 TREML2 TREML4 TRERF1 TRIB2 TRIB3 TRIM13 TRIM14 TRIM16 TRIM2 TRIM21 TRIM23 TRIM24 TRIM25 TRIM26 TRIM27 TRIM28 TRIM29
TRIM3 TRIM32 TRIM33 TRIM35 TRIM37 TRIM40 TRIM44 TRIM45 TRIM5 TRIM54 TRIM55 TRIM56 TRIM59 TRIM6 TRIM62 TRIM65 TRIM66 TRIM67 TRIM68 TRIM69 TRIM7 TRIM72 TRIM75 TRIM9 TRIP10
TRIP11 TRIP12 TRIP4 TRIR TRIT1 TRMO TRMT1 TRMT10A TRMT10B TRMT10C TRMT11 TRMT112 TRMT1L TRMT44 TRMT5 TRMT6 TRMT61B TRMU TRNAU1AP TROAP TRPA1 TRPC4AP TRPM2 TRPM5 TRPM7
TRPT1 TRPV2 TRPV3 TRPV6 TRUB1 TRUB2 TSC1 TSC22D4 TSEN2 TSEN54 TSFM TSG101 TSGA10 TSHR TSKU TSLIG2 TSLIG3C TSN TSNAX TSNAXIP1 TSPAN1 TSPAN10 TSPAN15 TSPAN17 TSPAN18
TSPAN2 TSPAN31 TSPAN32 TSPAN33 TSPAN4 TSPAN5 TSPAN6 TSPAN8 TSPAN9 TSPO TSPO2 TSR1 TSR3 TSSK1B TST TSTD3P TTBK2 TTC1 TTC12 TTC13 TTC14 TTC16 TTC17 TTC21A TTC23
TTC27 TTC28 TTC32 TTC33 TTC36 TTC38 TTC39A TTC39B TTC39C TTC4 TTC5 TTC7A TTC7B TTC8 TTF2 TTI2 TTL TTLL1 TTLL10 TTLL11 TTLL12 TTLL13 TTLL2 TTLL5 TTLL6
TTYH2 TTYH3 TUBA1C TUBA3E TUBA4A TUBB TUBB2A TUBB2B TUBB3 TUBB6 TUBD1 TUBE1 TUBG2 TUBGCP2 TUBGCP3 TUBGCP4 TUBGCP5 TUBGCP6 TUFM TUFT1 TULP3 TUSC2 TUSC3 TUT1 TUT4
TUT7 TWIST2 TWSG1 TXK TXLNA TXLNB TXNDC15 TXNDC16 TXNDC9 TXNIP TXNL1 TXNL4A TXNL4B TXNRD1 TXNRD3 TYMS TYRO3 TYW3 TYW5 U2AF1 U2AF1L4 U2SURP UAP1 UAP1L1 UBA2
UBA5 UBA6 UBA7 UBAC1 UBAP1 UBAP2 UBASH3A UBASH3B UBC UBE2B UBE2D1 UBE2D2 UBE2E3 UBE2F UBE2G1 UBE2G2 UBE2I UBE2J2 UBE2L3 UBE2L6 UBE2N UBE2O UBE2Q2 UBE2R2 UBE2T
UBE2V1 UBE2V2 UBE2W UBE2Z UBE3C UBE3D UBE4A UBE4B UBIAD1 UBL4A UBN2 UBOX5 UBP1 UBQLN1 UBR1 UBR2 UBR4 UBTD1 UBTD2 UBTF UBXN1 UBXN11 UBXN2A UBXN4 UBXN6
UBXN8 UCHL3 UCHL5 UCK1 UCK2 UCKL1 UCP2 UEVLD UFC1 UFL1 UFSP1 UFSP2 UGCG UGDH UGGT1 UGP2 UGT1A10 UGT1A3 UHRF1 UHRF2 ULK1 ULK2 ULK3 ULK4 UMPS
UNC119 UNC13A UNC45A UNC45B UNC93A UNG UNK UNKL UPF1 UPF2 UPF3A UPK2 UPK3A UPP1 UQCC1 UQCC2 UQCC3 UQCC4 UQCC5 UQCC6 UQCR10 UQCR11 UQCRB UQCRC2 UQCRFS1
UQCRQ URB1 URB2 URM1 UROD UROS USB1 USE1 USF3 USH1G USHBP1 USO1 USP10 USP12 USP14 USP16 USP19 USP2 USP20 USP21 USP24 USP25 USP28 USP30 USP31
USP32 USP33 USP36 USP38 USP39 USP4 USP40 USP42 USP43 USP44 USP46 USP47 USP48 USP49 USP50 USP6NL USP7 USP8 UTP14A UTP14C UTP15 UTP20 UTP23 UTP25 UTP6
UTS2 UVSSA VAC14 VAMP1 VAMP2 VAMP5 VAMP8 VANGL2 VAPB VARS1 VARS2 VASH2 VAV2 VAV3 VAX2 VCAM1 VCAN VCL VCP VDAC1 VDAC2 VDAC3 VEGFB VEZF1 VEZT
VGF VGLL4 VHL VIL1 VIM VIPR2 VIRMA VKORC1L1 VNN3P VPREB3 VPS11 VPS13A VPS13B VPS18 VPS25 VPS26A VPS26C VPS28 VPS29 VPS33A VPS33B VPS35L VPS37C VPS37D VPS39
VPS41 VPS4A VPS4B VPS50 VPS51 VPS54 VPS72 VPS8 VPS9D1 VRK2 VRK3 VSIG10 VSIG2 VSIR VTA1 VTN VWA1 VWA5A VWA7 VWA8 VWCE WAC WARS1 WARS2 WAS
WASF1 WASF2 WASHC1 WASHC3 WASHC4 WASL WBP1 WBP11 WBP1L WBP2 WDCP WDFY2 WDR12 WDR13 WDR17 WDR18 WDR19 WDR20 WDR24 WDR25 WDR27 WDR3 WDR31 WDR33 WDR35
WDR37 WDR38 WDR4 WDR41 WDR43 WDR45 WDR45B WDR46 WDR47 WDR48 WDR5 WDR54 WDR55 WDR59 WDR5B WDR6 WDR62 WDR64 WDR7 WDR70 WDR73 WDR74 WDR81 WDR82 WDR90
WDR93 WDSUB1 WDTC1 WEE1 WFDC3 WFDC5 WFIKKN2 WFS1 WHR1 WIF1 WIPF2 WIPI1 WIPI2 WIZ WNT10B WNT11 WNT16 WNT9A WRN WSB1 WTAP WWC2 WWOX WWP1 WWP2
WWTR1 XAB2 XAF1 XBP1 XCL1 XCR1 XDH XIRP1 XKR5 XKR8 XKRX XPA XPC XPNPEP1 XPNPEP2 XPO4 XPR1 XRCC1 XRCC2 XRCC3 XRCC4 XRN1 XRRA1 XTBD1 XXYLT1
XYLB XYLT1 XYLT2 YAE1 YARS2 YBEY YBX2 YEATS2 YEATS4 YES1 YIF1A YIF1B YIPF1 YIPF4 YLPM1 YPEL1 YPEL2 YPEL3 YTHDC1 YTHDC2 YTHDF1 YTHDF2 YWHAG YWHAH YWHAZ
ZBED3 ZBED4 ZBED5 ZBP1 ZBTB12 ZBTB14 ZBTB17 ZBTB21 ZBTB22 ZBTB24 ZBTB3 ZBTB34 ZBTB38 ZBTB39 ZBTB4 ZBTB40 ZBTB42 ZBTB44 ZBTB45 ZBTB46 ZBTB48 ZBTB49 ZBTB7A ZBTB8A ZC2HC1C
ZC3H12A ZC3H14 ZC3H3 ZC3H6 ZC3H7A ZC3H7B ZC3H8 ZC3HAV1 ZC3HAV1L ZC3HC1 ZCCHC10 ZCCHC17 ZCCHC18 ZCCHC24 ZCCHC8 ZCCHC9 ZCWPW1 ZDHHC1 ZDHHC12 ZDHHC13 ZDHHC14 ZDHHC16 ZDHHC17 ZDHHC18 ZDHHC19
ZDHHC2 ZDHHC23 ZDHHC24 ZDHHC4 ZDHHC7 ZEB1 ZEB2 ZER1 ZFAND1 ZFAND2A ZFAND2B ZFAND3 ZFAND4 ZFAND5 ZFAT ZFHX2 ZFHX3 ZFP1 ZFP14 ZFP28 ZFP3 ZFP30 ZFP41 ZFP64 ZFP69
ZFP82 ZFP90 ZFPL1 ZFR2 ZFTA ZFTRAF1 ZFYVE16 ZFYVE19 ZFYVE21 ZFYVE27 ZGRF1 ZHX1 ZHX2 ZHX3 ZKSCAN5 ZKSCAN7 ZKSCAN8 ZMAT2 ZMAT5 ZMIZ2 ZMYM1 ZMYM2 ZMYM4 ZMYND10 ZMYND12
ZMYND19 ZNF106 ZNF12 ZNF142 ZNF146 ZNF169 ZNF174 ZNF175 ZNF18 ZNF180 ZNF184 ZNF2 ZNF202 ZNF205 ZNF207 ZNF208 ZNF212 ZNF213 ZNF22 ZNF235 ZNF239 ZNF24 ZNF248 ZNF250 ZNF251
ZNF253 ZNF263 ZNF266 ZNF267 ZNF274 ZNF276 ZNF277 ZNF292 ZNF296 ZNF3 ZNF316 ZNF318 ZNF319 ZNF32 ZNF324 ZNF326 ZNF329 ZNF341 ZNF346 ZNF354C ZNF365 ZNF367 ZNF382 ZNF383 ZNF394
ZNF395 ZNF397 ZNF398 ZNF407 ZNF410 ZNF414 ZNF416 ZNF420 ZNF426 ZNF428 ZNF43 ZNF433 ZNF436 ZNF438 ZNF442 ZNF444 ZNF445 ZNF446 ZNF451 ZNF467 ZNF473 ZNF483 ZNF496 ZNF511 ZNF512
ZNF512B ZNF513 ZNF518A ZNF524 ZNF526 ZNF541 ZNF551 ZNF560 ZNF563 ZNF569 ZNF574 ZNF579 ZNF580 ZNF585A ZNF592 ZNF593 ZNF595 ZNF598 ZNF605 ZNF606 ZNF608 ZNF616 ZNF622 ZNF627 ZNF628
ZNF629 ZNF638 ZNF641 ZNF644 ZNF646 ZNF652 ZNF653 ZNF655 ZNF664 ZNF667 ZNF668 ZNF669 ZNF672 ZNF676 ZNF688 ZNF689 ZNF691 ZNF692 ZNF697 ZNF7 ZNF705A ZNF706 ZNF707 ZNF717 ZNF726
ZNF729 ZNF740 ZNF750 ZNF76 ZNF761 ZNF764 ZNF768 ZNF770 ZNF771 ZNF775 ZNF777 ZNF780A ZNF780B ZNF784 ZNF786 ZNF787 ZNF790 ZNF799 ZNF8 ZNF821 ZNF827 ZNF830 ZNF839 ZNF846 ZNF865
ZNF91 ZNF93 ZNG1A ZNHIT1 ZNHIT2 ZNHIT3 ZNRD2 ZNRF1 ZNRF2 ZNRF3 ZP1 ZPBP ZPBP2 ZPR1 ZRANB2 ZRSR2 ZRSR2P1 ZSCAN10 ZSCAN2 ZSCAN21 ZSCAN22 ZSCAN25 ZSCAN29 ZSWIM1 ZSWIM2
ZSWIM3 ZSWIM4 ZSWIM5 ZSWIM8 ZSWIM9 ZUP1 ZW10 ZXDA ZXDB ZXDC ZYG11B ZYX ZZZ3
